Organism: Homo sapiens
Source: miEAA, NPInter mature

microRNAs (97):
hsa-miR-655-3p hsa-miR-1302 hsa-miR-582-3p hsa-miR-1284 hsa-miR-511-5p hsa-miR-548g-3p hsa-miR-1183 hsa-miR-563 hsa-miR-924 hsa-miR-610 hsa-miR-323b-3p hsa-miR-410-3p hsa-miR-3125 hsa-miR-1321 hsa-miR-4257 hsa-miR-541-3p hsa-miR-107 hsa-miR-1913 hsa-miR-553 hsa-miR-3179 hsa-miR-362-3p hsa-miR-545-3p hsa-miR-3191-3p hsa-miR-449c-3p hsa-miR-7-1-3p
hsa-miR-4278 hsa-miR-424-5p hsa-miR-195-3p hsa-miR-140-3p hsa-miR-380-3p hsa-miR-3065-3p hsa-miR-548p hsa-miR-493-3p hsa-miR-16-1-3p hsa-miR-556-3p hsa-miR-486-3p hsa-miR-654-3p hsa-miR-2861 hsa-miR-558 hsa-miR-3121-3p hsa-miR-551b-3p hsa-miR-103a-2-5p hsa-miR-3529-5p hsa-miR-548c-3p hsa-miR-495-3p hsa-miR-15b-5p hsa-miR-935 hsa-miR-3190-5p hsa-miR-19b-1-5p hsa-miR-548a-3p
hsa-miR-19a-3p hsa-miR-3136-5p hsa-miR-583 hsa-miR-573 hsa-miR-653-5p hsa-miR-3202 hsa-miR-550a-5p hsa-miR-548l hsa-miR-4291 hsa-miR-1264 hsa-miR-4289 hsa-miR-922 hsa-miR-330-3p hsa-miR-616-3p hsa-miR-224-3p hsa-miR-139-3p hsa-miR-499a-3p hsa-miR-548o-3p hsa-miR-548e-3p hsa-miR-324-3p hsa-miR-302a-3p hsa-miR-1184 hsa-miR-599 hsa-miR-656-3p hsa-miR-671-3p
hsa-miR-876-3p hsa-miR-3163 hsa-miR-326 hsa-miR-885-3p hsa-miR-7-2-3p hsa-miR-1323 hsa-miR-1539 hsa-miR-497-3p hsa-miR-3144-3p hsa-miR-329-3p hsa-miR-4298 hsa-miR-3132 hsa-miR-522-3p hsa-miR-186-3p hsa-miR-548b-3p hsa-miR-1258 hsa-miR-373-3p hsa-miR-3160-3p hsa-miR-129-2-3p hsa-miR-15b-3p hsa-miR-548f-3p hsa-miR-548t-5p

microRNA set: ARL8A
